D-myo-inositol (1,4,5,6)-tetrakisphosphate biosynthesis
Homo sapiens, Biocyc, Enrichment Map gene sets

Identifier: PWY-6366

Genes (3):
MINPP1, ITPK1, IPMK
